# Wilson-Turner syndrome

Organism: Homo sapiens
Source: GenCC gene-disease validity submissions

Genes (2):
- HDAC8 (histone deacetylase 8): supportive (x-linked, Orphanet) PMID:22889856
- LAS1L (LAS1 like ribosome biogenesis factor): limited (x-linked, Ambry Genetics); strong (x-linked, Labcorp Genetics (formerly Invitae)) PMID:24647030 PMID:25644381; supportive (x-linked, Orphanet) PMID:25644381; limited (x-linked, G2P) PMID:25644381 PMID:34653234; 1 more

Identifier: MONDO:0010665
